Transcription factor: GCM1 (GCM transcription factor 1)
Species: Homo sapiens
Database: ChEA3 tissue library, upper GI
Content: genes co-expressed with the factor in samples of this tissue

Co-expressed genes (300):
KRTAP5-7, NF1P9, NRBF2P3, EEF1DP4, SPMIP3, RAB2B, RP11-1084J3.1, KRT90P, SPDYE22P, PRDM13, C11orf21, ACSM4, SERPINI1, HMBS, PPIAP31, PAICSP4, TRMT112P6, RHAG, C2orf15, RP11-453D16.2, NTAN1P3, GAPDHP76, RP11-32P22.1, CR1L, HADHAP1,
KLF1, AC002543.2, RP11-266L9.1, GNGT2, CICP11, BPIFC, DMRT2, EPB42, AMY1A, TMPRSS9, TSPAN32, HBBP1, ALAS2, PHOSPHO1, USP9YP4, ALOX12P2, RUNDC3A, GYPA, SLC25A37, YPEL4, SLC25A39, RP11-195F19.5, HBQ1, TMCC2, CCNDBP1,
ARL4A, AHSP, LPIN2, TCL1A, TENT5C, SELENBP1, FAM217A, TRIM58, C9orf78, TRIM60P18, RP11-428L21.2, SECISBP2, ANKRD26P1, ARG1, PLEK2, GYPB, HPS1, GLRX5, LYL1, KEL, RPL21P122, KCNJ10, ANKRD55, FECH, ZBTB8A,
AMY1B, TMEM14B, RP11-341D18.2, CCDC144BP, ATG4A, MAP1LC3B, PLIN5, BLVRB, SCN2B, MPP1, CYP4X1, FGFR1OP2, SEC14L3, ATP13A5, KB-1980E6.2, RP11-74M13.4, OAZ1, OSBP2, MED16, BPGM, R3HDM4, ARL13B, FABP7, HBM, IQCF3,
GMPR, GCKR, DCUN1D1, TRPC6, NARF, ZNF451, ZNF556, PLA2G2C, FBXW4P1, TEC, SLC18A1, NDEL1, GGNBP1, RARRES1, METTL21EP, CTD-2319I12.10, GUK1, CASP16P, POM121L1P, BCL2L1, GJA9, CPEB4, PSMF1, GAPDHP1, CCNB3P1,
FBXO44, MRPS35, NUGGC, CD177, CA13, MIMS2, MYO15A, NEIL2, FAM181B, NT5DC4, COX4I2, SLC4A1, TRPV2, ISCU, GTF2B, CHID1, RP11-252A24.2, ZNF8, UBB, HSPB2, ATP1A4, RP11-242C24.2, FBXO36, RAP2C, RP11-793K1.1,
GYPC, CTB-33G10.1, H2BC11, PPME1, RNF123, TMX3, ELOF1, LHPP, FBXO15, HEMGN, MSMO1, CYP2B7P, TESC, RP11-648O15.1, NCOA4, SLC7A9, SEC62, RBM22P2, PRRX1, TCP11L2, AKR1B15, SERTAD4BP, TTLL2, FLCN, CHST11,
LIN52, SDS, MYO18A, RP11-327P2.7, SPHAR, MLANA, PDE7B, RSAD2, CFAP69, MIEN1, ATG14, AC104389.1, AL049794.1, CWC22, COG2, E2F2, CDKN2D, TFDP2, CPB1, ZNF44, GAB4, POU3F1, SLC2A1, ACBD7, DNAJC27,
RP11-749H20.3, PDCD10, METTL16, DNAAF6, MYL4, HSPB2-C11orf52, TFPI, B3GALNT2, ANKFY1, ACSM2A, LPAL2, HERC2P8, GSTT4, LMOD3, DYRK3, ZNF527, ACP1, TPRXL, SEPTIN7P2, HERC2P5, HBB, NFE2, PIM1, RP11-334E6.2, WIPF2,
SMPD4P1, RAD23A, SPTB, STMP1, SLC25A19, RP11-56B16.2, IFI44L, HRH4, CPEB1, PATE2, DPM2, ZNHIT1, KCNK5, NRG3, SCLY, ESRRB, TMEM9B, TANK, GYG2P1, LYRM9, SIGLEC8, ISLR2, CACNA1A, AP002962.1, RIPOR3,
RILPL1, TCAF2, PPP2R5B, NTAN1, L2HGDH, ZNF774, SOCS2, R3HDM1, GMFG, GSDMB, ACAN, OR7D2, MCF2L2, ZNF557, MORC3, SCD5, CD37, CEP19, USP32P1, SAG, MOSPD1, IBA57, TMC2, CCL28, SEC14L1,
ITGAX, PUS10, GOSR1, CFAP54, CTD-2521M24.4, ASCC2, ARL11, MAVS, CCDC62, SLC19A1, C2CD3, KLLN, ZSWIM1, EIF5, GDF5-AS1, FOXO4, USP15, RNF11, TOX4, GPR146, DCK, RP11-147I3.1, CCDC169, SSBP2, AC004824.1
